GO term: phenylethanolamine N-methyltransferase activity
Species: Macaca mulatta
Database: Gene Ontology annotations
Description: Catalysis of the reaction: S-adenosyl-L-methionine + phenylethanolamine = S-adenosyl-L-homocysteine + N-methylphenylethanolamine.
Identifier: GO:0004603
Parent terms: is a N-methyltransferase activity; is a S-adenosylmethionine-dependent methyltransferase activity
Aspect: molecular function
Evidence codes: IBA biological aspect of ancestor; IDA direct assay; IEA electronic annotation

Genes annotated directly (1):
- PNMT (phenylethanolamine N-methyltransferase): enables, IDA PMID:13863458; IBA; IEA
